Organism: Homo sapiens
Source: DGIdb

Targets (4):
- ABCB1 (ATP binding cassette subfamily B member 1): NCI
- CXCL8 (C-X-C motif chemokine ligand 8): NCI
- DDIT3 (DNA damage inducible transcript 3): NCI
- EZR (ezrin): NCI

Compound: RO 31-8220
